# cell-substrate junction assembly (GO:0007044)

Organism: Caenorhabditis elegans
Source: WormEnrichr library GO Biological Process AutoRIF
Set type: genes linked to the term through PubMed papers that mention both

Genes (10):
- atn-1 (Alpha-actinin, sarcomeric)
- deb-1 (Vinculin)
- unc-89 (Muscle M-line assembly protein unc-89)
- pat-12 (Protein pat-12)
- unc-112 (Protein unc-112)
- pat-6 (Paralyzed arrest at two-fold protein 6)
- pat-4 (Integrin-linked protein kinase homolog pat-4)
- tln-1 (FERM domain-containing protein;I/LWEQ domain-containing protein;Talin central domain-containing protein)
- vab-10 (Calponin-homology (CH) domain-containing protein;GAR domain-containing protein;Microtubule-actin cross-linking factor 1;Nesprin-1;Spectrin beta chain)
- unc-52 (Basement membrane proteoglycan;Basement membrane-specific heparan sulfate proteoglycan core protein;Ig-like domain-containing protein)
